Echovirus 23 strain Williamson: curated Gene Ontology annotations
Source: UniProt-GOA
Evidence codes: ISS sequence or structural similarity

ribonucleoside triphosphate phosphatase activity (molecular function, GO:0017111)
- O73556 (Genome polyprotein): enables, ISS

host cell cytoplasm (cellular component, GO:0030430)
- O73556: located in, ISS

host cell cytoplasmic vesicle membrane (cellular component, GO:0044162)
- O73556: located in, ISS

symbiont-mediated activation of host autophagy (biological process, GO:0039520)
- O73556: involved in, ISS

symbiont-mediated suppression of host translation initiation (biological process, GO:0039606)
- O73556: involved in, ISS
